Organism: Saccharomyces cerevisiae S288C
Source: Alliance of Genome Resources disease annotations
Evidence codes: IEA electronic annotation

Associated genes (7):
- ZWF1 (glucose-6-phosphate dehydrogenase): marker via orthology, IEA based on G6pd (Rno)
- FUS3 (mitogen-activated serine/threonine-protein kinase FUS3): implicated via orthology, IEA based on Mapk1 (Rno), Mapk3 (Rno)
- KSS1 (mitogen-activated serine/threonine-protein kinase KSS1): implicated via orthology, IEA based on Mapk1 (Rno), Mapk3 (Rno)
- MGT1 (methylated-DNA--protein-cysteine methyltransferase): implicated via orthology, IEA based on MGMT (Hsa)
- POL30 (proliferating cell nuclear antigen): marker via orthology, IEA based on PCNA (Hsa)
- HMX1 (Hmx1p): implicated via orthology, IEA based on Hmox1 (Rno)
- GLR1 (glutathione-disulfide reductase GLR1): marker via orthology, IEA based on Gsr (Rno)

Further genes annotated to more specific terms (13):
CTS2 ECM38 ECM5 ERV1 GAT1 GZF3 HSF1 HSP60 JHD2 PHO8 SMF1 SMF2 SMF3

Disease: testicular disease
Pathological processes of the TESTIS.
Identifier: DOID:2519
Synonyms: disorder of testis; testicular diseases; testicular disorder; testis disorder
Parent terms: is a gonadal disease; is a male reproductive system disease
Child terms with annotated genes: leprosy (5); cryptorchidism (7); orchitis (1)
